ethinyl estradiol / norelgestromin
Homo sapiens, DGIdb

Targets (6):
- MTHFR (methylenetetrahydrofolate reductase): PharmGKB
- F5 (coagulation factor V): PharmGKB
- F2 (coagulation factor II, thrombin): PharmGKB
- SERPINC1 (serpin family C member 1): PharmGKB
- PROC (protein C, inactivator of coagulation factors Va and VIIIa): PharmGKB
- PROS1 (protein S): PharmGKB
